multivesicular body assembly
Rattus norvegicus, Gene Ontology annotations

The aggregation, arrangement and bonding together of a set of components to form a multivesicular body, a type of late endosome in which regions of the limiting endosomal membrane invaginate to form internal vesicles; membrane proteins that enter the internal vesicles are sequestered from the cytoplasm.

Identifier: GO:0036258
Synonyms: multivesicular body biogenesis; MVB biogenesis; MVB formation
Parent terms: is a multivesicular body organization; is a organelle assembly
Aspect: biological process
Evidence codes: IEA electronic annotation; ISO sequence orthology; ISS sequence or structural similarity

Genes annotated directly (4):
- Rab11a (RAB11a, member RAS oncogene family): involved in, IEA; ISO
- Snf8 (SNF8 subunit of ESCRT-II): involved in, ISS; IEA; ISO
- Vps4a (vacuolar protein sorting 4 homolog A): involved in, ISO
- Vps4b (vacuolar protein sorting 4 homolog B): involved in, ISO

Genes annotated directly: involved in, IEA (4):
- Stam (signal transducing adaptor molecule)
- Stam2 (signal transducing adaptor molecule 2)
- Vps37b (VPS37B subunit of ESCRT-I)
- Vps37c (VPS37C subunit of ESCRT-I)
